Set: IL1 and megakaryotyces in obesity(Homo sapiens)
Species: Homo sapiens
Database: Harmonizome dataset WikiPathways Pathways
Link: http://www.wikipathways.org/instance/WP2865_r81650
Set type: pathway

Genes (24):
- CCL2 (C-C motif chemokine ligand 2)
- CCR3 (C-C motif chemokine receptor 3)
- F2 (coagulation factor II, thrombin)
- F2R (coagulation factor II thrombin receptor)
- FCER1A (Fc epsilon receptor Ia)
- HBEGF (heparin binding EGF like growth factor)
- ICAM1 (intercellular adhesion molecule 1)
- IFNG (interferon gamma)
- IL18 (interleukin 18)
- IL1B (interleukin 1 beta)
- IL1R1 (interleukin 1 receptor type 1)
- IRAK1 (interleukin 1 receptor associated kinase 1)
- MMP9 (matrix metallopeptidase 9)
- MYD88 (MYD88 innate immune signal transduction adaptor)
- NFKB1 (nuclear factor kappa B subunit 1)
- NLRP3 (NLR family pyrin domain containing 3)
- PIK3CA (phosphatidylinositol-4,5-bisphosphate 3-kinase catalytic subunit alpha)
- PLA2G7 (phospholipase A2 group VII)
- S100A9 (S100 calcium binding protein A9)
- SELENBP1 (selenium binding protein 1)
- TIMP1 (TIMP metallopeptidase inhibitor 1)
- TIMP2 (TIMP metallopeptidase inhibitor 2)
- TLR1 (toll like receptor 1)
- TLR2 (toll like receptor 2)
